Relations of Homo sapiens ENDOU in curated interaction databases, through Pathway Commons

ENDOU interacts with AGPAT1 (BioGRID) [PMID 33961781]; C18orf21 (BioGRID) [PMID 33961781]; CCR1 (BioGRID) [PMID 33961781]; CDK15 (IntAct/BioGRID) [PMID 28514442]; FCF1 (IntAct/BioGRID) [PMID 28514442, 33961781]; FNDC5 (BioGRID) [PMID 33961781]; GOT1 (BioGRID) [PMID 33961781]; KLHL11 (BioGRID) [PMID 33961781]; MBNL1 (BioGRID) [PMID 33961781]; NRSN1 (BioGRID) [PMID 33961781]; OR2A4 (BioGRID) [PMID 33961781]; PHF11 (BioGRID) [PMID 33961781]; PIGT (BioGRID) [PMID 33961781]; PINK1 (BioGRID) [PMID 33961781]; PRXL2A (BioGRID) [PMID 33961781]; RIPPLY3 (BioGRID) [PMID 33961781]; SARAF (BioGRID) [PMID 33961781]; SLC37A4 (BioGRID) [PMID 33961781]; SRRT (BioGRID) [PMID 33961781]; SSUH2 (BioGRID) [PMID 33961781]; STK11 (BioGRID) [PMID 33961781]; STX17 (BioGRID) [PMID 33961781]; ZC3HC1 (BioGRID) [PMID 33961781].